Disease: Meier-Gorlin syndrome 10
Species: Drosophila melanogaster
Database: Alliance of Genome Resources disease annotations
Description: A Meier-Gorlin syndrome that is characterized by intrauterine growth retardation, short stature with proportionate microcephaly, microtia, and absent or hypoplastic patellae and that has material basis in homozygous mutation in the DONSON gene on chromosome 21q22.
Identifier: DOID:0051070
Parent terms: is a autosomal recessive disease; is a Meier-Gorlin syndrome
Evidence codes: IEA electronic annotation

Associated genes (1):
- hd (humpty dumpty): implicated via orthology, IEA based on DONSON (Hsa)
